Gene set: positive regulation of cell proliferation (GO:0008284)
Species: Drosophila melanogaster
Database: FlyEnrichr library GO Biological Process 2018
Set type: genes annotated to a Gene Ontology biological process

Genes (72):
- N (Notch)
- upd3 (unpaired 3)
- Myb (Myb oncogene-like)
- Idgf2 (Imaginal disc growth factor 2)
- bun (bunched)
- DENR (Density regulated protein)
- crb (crumbs)
- conu (conundrum)
- CG4793 (uncharacterized protein)
- CycD (Cyclin D)
- brm (brahma)
- Adgf-A (Adenosine deaminase-related growth factor A)
- CycG (Cyclin G)
- Lnk (Lnk)
- CycA (Cyclin A)
- Raf (Raf oncogene)
- hth (homothorax)
- chico (chico)
- InR (Insulin-like receptor)
- RIOK1 (RIO kinase 1)
- CG10738 (uncharacterized protein)
- boi (brother of ihog)
- CycE (Cyclin E)
- spi (spitz)
- Cad96Ca (Cadherin 96Ca)
- rl (rolled)
- Egfr (Epidermal growth factor receptor)
- CycJ (Cyclin J)
- pyr (pyramus)
- Sps1 (Selenophosphate synthetase 1)
- htl (heartless)
- Tango9 (Transport and Golgi organization 9)
- lin-28 (lin-28)
- yki (yorkie)
- vito (viriato)
- Tie (Tie-like receptor tyrosine kinase)
- wg (wingless)
- CG1572 (uncharacterized protein)
- Vsx1 (Visual system homeobox 1)
- dome (domeless)
- CG3277 (uncharacterized protein)
- CycB3 (Cyclin B3)
- Caf1-55 (Chromatin assembly factor 1, p55 subunit)
- Moe (Moesin)
- Stat92E (Signal-transducer and activator of transcription protein at 92E)
- Akt (Akt kinase)
- gcm (glial cells missing)
- ey (eyeless)
- Galphaf (G protein alpha subunit f)
- Ras85D (Ras oncogene at 85D)
- CG13559 (uncharacterized protein)
- Delta (delta)
- Nup358 (Nucleoporin 358kD)
- pnt (pointed)
- Krn (Keren)
- Cdk2 (Cyclin-dependent kinase 2)
- Adgf-D (Adenosine deaminase-related growth factor D)
- mi (minus)
- stg (string)
- CycB (Cyclin B)
- RIOK2 (RIO kinase 2)
- RecQ4 (RecQ4 helicase)
- Pvf1 (PDGF- and VEGF-related factor 1)
- mtd (mustard)
- CG17059 (uncharacterized protein)
- CG10336 (uncharacterized protein)
- tsh (teashirt)
- btl (breathless)
- Nup154 (Nucleoporin 154kD)
- cad (caudal)
- vn (vein)
- Ilp2 (Insulin-like peptide 2)
